# skbr3

Organism: Homo sapiens
Source: Harmonizome dataset HPA Cell Line Gene Expression Profiles
Set type: cell line
Association: gene-cell line associations by differential expression of gene across cell lines
Measurement: gene expression by RNA-seq

Human breast adenocarcinoma cell line; established from a caucasian female 43 years old. Morphology: epithelial-like. (BRENDA Tissue and Enzyme Source Ontology, BTO_0002419)

High expression (1130):
GSDMB, TMEM165, NFYB, AKR7A3, FBXL20, MRPL13, NBN, MIEN1, PSMD3, NUFIP2, MSL1, MED1, SERHL2, RNF114, CDK12, C8orf76, PGAP3, RPL19, WIPF2, STARD3, SYT15, DECR1, CDC6, OSGIN2, SUSD2,
ST7, TP53INP2, MYD88, LACTB2, DERL1, CASC3, TBC1D31, UBOX5, NDUFB9, GORASP1, ARFIP2, GCC1, UGT1A7, IMPDH1, UBE2W, ERBB2, CSRNP1, ACAA1, RAB5C, CAPZA2, SLC9A8, TRIM56, DNAJC17, ATAD2, TEN1,
AAR2, ELOC, CAPS, NDRG3, GDPD3, ZFYVE19, C17orf58, EIF3H, PILRB, MRPS28, TRIM3, RMDN1, MTBP, CSTF1, RND1, TRMT10A, CLDN24, TAF2, DHRS2, TMEM65, ATP6V0A4, ARFGEF2, ACP2, TMEM70, FAM110A,
IPPK, HIBADH, MOCS3, ZNF800, FASN, BLTP2, OXSR1, PEX2, ZHX1-C8orf76, NTAQ1, GPR157, ENGASE, TBL2, SLC41A2, WWP1, RPL23A, RHOV, NCCRP1, MMEL1, PRXL2B, SRD5A3, TCAP, ZNF710, RNPEP, AKR1A1,
USP36, DIO1, S100A9, FAM91A1, ZC2HC1A, MED24, CPNE3, CNNM4, PEX11A, RHOB, ADNP, WWC2, METTL2B, KIF16B, WDR55, SND1, TPD52, SEC23B, DSTN, MDH2, MARK2, BCAS1, ABHD11, MROH6, UQCC1,
SPNS2, GARRE1, PPA2, ASL, RAC1, TTC21A, ATP6V1F, ALG12, PRKCD, RNF103, TIMM17A, MB, POR, VTCN1, RNF213, INPP5J, SEC24B, TGFB3, ATP6V1B1, S100A8, CAMK2G, NDUFA5, CREB3L4, NSMCE2, IL12A,
KLHL11, ORMDL3, TRAM1, WASHC5, ZBTB10, RTF2, TRAF4, BZW2, HDAC11, NRDE2, KLHDC2, LGALS3BP, ZNF217, RPN2, SCIN, ABCA12, CDK13, HILPDA, GGCT, SLC5A6, S100A14, NCOA6, SIDT2, ALDH4A1, PPFIA3,
RPL7, TLCD1, COXFA4, ERAL1, NAXD, PXMP4, PADI2, FASTKD5, DNAJB12, GJA5, NANS, CCDC47, OLAH, N4BP3, ABTB2, PLXNB2, P4HB, EGF, KRT4, ZNFX1, SREBF1, CRCP, TMPRSS9, RAE1, RNF139,
UBE2D1, CCDC6, PRSS27, C15orf62, PPP1R3D, RPSA2, GRAMD2A, ENDOU, PNPLA2, PRRT3, UBE2H, CBX2, TSEN54, ITPKC, OTUD6B, FOSB, ETFA, PLIN1, ARHGEF38, NUDT9, NOA1, TMEM79, CCDC137, NT5C3B, CHP1,
VPS50, DSCC1, ELOVL1, MRPL24, KCNB1, NDST1, RER1, CDKN2AIP, TMEM63A, VPS37C, RASD2, PIGU, STAT3, RAB22A, RALGAPB, DDX27, RCC1L, PLEKHB2, ZMIZ1, PPT1, EFHD1, PLEKHD1, PGM5, C9orf152, GRHL1,
CTSD, CBX4, C2CD2, BLOC1S3, ABCC11, TYW2, ZSWIM1, CANT1, MKKS, TERF1, ATP6V1C2, POLDIP2, RNF222, VSTM2L, TGM1, KPNA2, CHCHD1, ERVW-1, UBE2V1, ZWINT, NSRP1, DAP3, CAPN13, MFAP3L, GK5,
FASTKD4, CRACR2B, TYW1, ACKR2, LANCL1, HYAL1, TM9SF2, CDKL1, TNFAIP1, MRPS16, AIMP1, GFER, NAPRT, PCYT2, MCCC1, MFN1, TTC39A, DUSP8, SLC39A10, TRPM4, INTS3, HECTD3, CACNA1I, GRB7, SEC24C,
POTEG, ZNF750, SPATA2, ELOVL6, OVGP1, CXXC5, YTHDF1, PEX1, ZACN, VPS13D, ITPA, ZMPSTE24, SUPT6H, DHRS13, NANOS1, RGL2, PRR15L, SLC15A1, RABIF, VDAC2, SLC39A1, AMIGO1, SPDEF, PDE8B, SMARCE1,
LYPD3, LRP8, POTEM, ATP2C2, SCYL3, TTC17, MSTO1, B3GALT4, RAB5IF, CARNMT1, EIF2B5, SYNPO2L, AP4M1, SMIM5, INTS15, LENG9, OXA1L, COQ9, TRAPPC14, PLAAT4, TRPC4AP, PPP2R5A, SEMA3F, DOP1B, BFSP1,
MAL2, SEMA3E, GOLPH3, DNAJC7, OSBPL2, PDZD2, SLC12A9, SLC39A11, MUC20, ELF3, ARRDC1, ARL8A, VAPB, SLC8B1, FRMD8, SLC35H1, TMEM150A, KAZN, PIGO, WDR26, CSF1R, CARD14, RRBP1, MEPCE, DDX56,
BET1L, SMIM22, PLCD1, PHF20, EIF6, GALNT10, INHBB, SLC31A2, VPS16, BAHD1, EIF4E, SECISBP2L, LIMK2, DCAF4, TMEM127, TAB2, FIS1, PIM3, SRSF6, TFAP2C, TDP1, UBQLNL, TBC1D20, IFT172, RPL22,
MYORG, SCP2, JMJD4, IVD, RTRAF, MIP, PNKD, NBEAL2, EIF2AK1, TES, SDHC, ABCC5, HSD17B1, MKLN1, P3H4, RDH13, NR4A1, GLRX2, CPS1, SLC2A11, STARD10, PPP4R3A, REEP5, SYNGR2, PIGS,
HID1, ANXA7, IBA57, MAVS, SYNE4, DNAJC30, VKORC1L1, KLHDC10, TGFBR1, NDUFV1, STX6, SLC35A3, CD46, TMPRSS13, CASZ1, ZHX1, TSPAN13, CIAO3, KL, RAB3D, UNC93B1, RABEP2, MAGIX, CMTM8, UCP2,
INHA, ACSS2, ATP13A2, MAST2, PHKB, AKTIP, XBP1, SOX13, TIGD2, ESPN, MICAL2, TMC6, DNAJB14, RARA, DLD, GRHPR, CEP104, DDRGK1, EFNA1, MRPL32, SELENOW, EPS8L1, CARMIL1, RIT1, DQX1,
SLC49A3, OLR1, SNX8, ADK, CBX8, DLEC1, KCNC4, GLTP, ARHGAP44, BACE2, PCDHGA2, CHCHD4, PTCD1, XYLB, ACTA1, CORO2A, DNAJC5, LPCAT3, SLC25A43, ARPIN-AP3S2, PILRA, IRGQ, SLC31A1, MCEE, CTNNA1,
TRPS1, CPTP, SMYD2, PRSS8, RTN2, ZBTB41, BLCAP, SUCLG2, AURKA, ZMIZ2, DYNLRB1, AKAP9, ABCD1, RPS27, RPSA, CYB561D2, RAD21, SELENBP1, GPR45, CYTH3, CLSTN1, YEATS2, DLX3, FXYD3, YWHAB,
IDH3B, ZNRF2, PROM2, HADH, LANCL2, WNT4, BPTF, LBP, AUH, PSAP, CGREF1, UFC1, TTC9, CDH5, ARF1, FHDC1, TOB1, CISH, FOS, SLC66A3, STAU1, RBCK1, P2RX2, SRA1, CLCNKA,
ACLY, ARF5, CTAGE4, SYBU, CLU, LPCAT1, PPCS, PREX1, ADORA2A, ESRRA, TRIM34, AP3M1, PURB, ALG14, SLC44A2, PDE5A, P2RY6, NDUFAF5, TRPV6, RPS6KA5, PPA1, DNAJC3, ATP6AP1, B4GALT5, ZSWIM4,
OBSL1, URGCP, SLC39A7, ADCY6, CYB5R1, UTP23, SORT1, CYCS, FYCO1, PSMC1, TTPA, EMP2, TEX2, WASL, MYLK3, ATRN, HLF, SLC12A5, TP53RK, ECD, RAB25, ELAPOR1, TMEM192, KCTD3, GPD1L,
TC2N, SCNN1A, PRDX1, MYRFL, PRLR, MRPS22, CX3CL1, GOSR1, SMPD2, CAPN1, FUT3, HERPUD1, MVK, GSTK1, ZDHHC23, OSER1, EPS8L2, RAB40C, SPTSSA, FAR2, PLEKHF1, RAPGEFL1, MIOS, MYO18A, DALRD3,
DPM1, KLF8, RAB15, CSNK1D, KAT2A, ANKRD13B, SLC25A10, OSBPL5, MAB21L4, ST3GAL4, TEX264, TMEM144, APEH, NINJ1, RNF14, CDR2L, NIT1, PLCB3, ITGB6, NHERF1, DNAJA3, LAMTOR2, PCED1B, GDPD5, FAM149B1,
TMBIM4, GM2A, RPS6KL1, TMEM248, MRPS7, CLPTM1, ATP6V1G1, PTAFR, MRPL12, CYP2J2, SLX1A, ZBTB7B, ERMP1, PICK1, CKMT1B, CLDN7, PIK3IP1, CNDP1, ARFGEF3, RPS4X, ALDOA, TFRC, ARHGAP32, NECTIN4, PGCKA1,
RAP1GDS1, CSRP1, THTPA, ZNF133, TRIM6-TRIM34, FNBP1L, HPX, ADORA1, SAMD12, RBM28, CYP1A1, ALDH2, RAB26, ACOT8, RASSF7, GPI, EIF4A3, FKBP14, MRS2, TCP11L1, SDCBP2, SDS, SMARCD2, LNX2, DLST,
FAM209B, JPH1, SEC16A, PET117, TMEM209, PLA2G10, UAP1L1, ACTR5, EPHB3, DCXR, SMAD1, TTC36, TMEM168, AMZ1, SH3YL1, RPL34, DRAM2, SUMF1, BAK1, FKBP2, FAM120A, SLC22A5, SLC24A3, TTI1, ESAM,
NDUFS2, NPR3, TRAF2, PTPRF, GSTM4, KRT7, RPS8, GRSF1, CDS1, IPMK, TENT5B, HSPB7, RNASE10, NVL, PPP1R35, SRP72, IYD, PAK4, MOGS, SYDE2, CNDP2, CRTC2, DENND2D, STX16, SBDS,
TPRN, RETSAT, C17orf107, ZKSCAN1, CLDN4, RDH10, SEC24D, CTSA, BMP7, KITLG, RPRD1B, VDR, DLG5, NECAB3, SAR1A, GLB1, EFCAB14, TBC1D9, G6PD, PLEKHN1, TMEM9B, CTAGE9, ZNF704, CHKA, NAA20,
PBX1, SPINT1, TK1, MAFK, PFKFB1, ZCCHC2, SYT12, SLX1B, HMOX2, CKMT1A, LAD1, PIK3R3, HES2, PFDN4, ZHX2, EPN3, TRIB3, LLGL2, GPRIN2, SHARPIN, BCAM, PEDS1, TIMM9, SMPDL3A, ZFP64,
ALPP, OGFOD3, PP2D1, CHKB, HGS, ACTR6, DHTKD1, SAP30L, PIK3C2B, SUSD6, GGCX, RIPK3, ECE2, MANSC1, PDXDC1, YBX2, MINDY4, SUOX, SH3BP4, S100A5, OVOL1, ANO1, SLC33A1, TMED4, SSU72,
MBLAC1, UBAC2, CYB561, LEMD2, CACFD1, C11ORF48, ANKRD13C, VPS28, SLC45A3, GTF2IRD2, SGSH, TMPRSS2, PDGFD, RORC, SNED1, CTAGE15, PERM1, TAX1BP1, AFMID, RHPN2, SYT7, ADIPOR1, TMEM63C, ETFDH, PAQR7,
COPB2, TMEM141, GMPPB, ODAPH, RAB20, ACSL1, TAF4, FBLN2, RAB29, EIF3K, FBXO32, INTS11, TMX2, KMO, BAIAP2, ZG16B, POLD2, KLRG2, MIMS2, DHRS4-AS1, NKIRAS2, CCDC57, CYP51A1, VSIG2, MLPH,
SLC27A3, UCK2, TOP6BL, TRIM29, ZNF552, CLOCK, RAB11FIP1, SYNGR3, SRXN1, ALG3, SCARB1, ABHD12, ST7-OT4, RHBDD2, KIAA0513, MIDEAS, USP46, SLC37A1, SYPL1, TRAF3IP2, PAPLN, SACK1D, GPSM2, NFIA, NFKBIA,
TATDN1, DEDD, PIGR, AP5S1, LMTK3, ESRP2, ACOT4, SOS1, TLE6, CFAP206, SERINC2, EXPH5, EFNA4, ELL3, PPP6R2, CRLS1, LILRB3, SPTBN2, ACSS3, DDR1, EIF4EBP2, NPLOC4, KRT19, ALG2, PWWP2B,
CYRIA, MNMIP1, ICMT, PUSL1, LMAN1L, LYSMD1, TACC2, ACOT1, MAGI3, IARS2, SIRT7, COMT, EYA2, SMOC1, P4HA1, ODR4, PDCD6, SLC27A4, RTEL1, EPB41L1, RMND5B, DBT, TM9SF1, CCDC106, TMEM69,
EDN2, NOD1, ZBED1, HPDL, LYPD6B, TMEM132A, KRT10-AS1, URM1, PRKCI, CNOT12, ARHGAP40, ATP5PD, ATP5MF, EFR3B, TRIM62, ZNF296, DIO2, SCO2, APOD, VTN, B3GNT3, PMEPA1, USP53, KCNC3, TBC1D24,
ZC3H12A, RNF31, PRRG4, ALDH3B2, SPSB1, TAGLN2, PHKG2, KRT10, CACNA1D, TM2D1, CNKSR1, A2ML1, TMEM139, CAMKMT, CHURC1-FNTB, FRMPD1, SLC25A13, IFT20, PTPN21, NADK, RPS19, ZDHHC9, RAD9A, PTGES2, SPTLC2,
LARGE2, S100P, CD163L1, TMEM25, UBE3B, GPR37L1, PRRG2, CAMK2N1, HEBP2, PDGFB, OAT, TYSND1, HMGXB3, ISG20L2, LNX1, DAG1, STRA13, ADAM15, PNKP, SLC6A8, MISP, NDUFB5, BAIAP2L1, ASCC1, MESP1,
GSTM3, C8G, CAPN2, MREG, HDHD3, GPR37, RNF224, KAT14, VGLL1, GABBR2, ANAPC16, HADHB, PPP1R1B, SPATA31J1, CPT1A, GUSB, CACNB3, DLGAP4, TOM1, KCNN4, C3orf70, ZNF341, IGSF5, PRR15, CLMN,
MFSD2A, SBF2, SLC29A3, STEAP4, CX3CR1, PSENEN, NRXN3, EPAS1, WIPI1, RAP1GAP, ZNF574, LAMTOR3, FBP1, EIF1, AMMECR1L, JMJD7, WDFY3, SLC35A4, PRELID3B, COMTD1, SLC46A3, TXNRD1, EGR1, GAPDH, MRPS12,
DNAJC19, SECTM1, FAAH, FOXO6, PMPCB, FAM3C, ALG1, SLC18B1, HARS2, CALM1, CACNB1, WWC1, BCL9L, UBL3, GGT5, ASAH1, KLF9, CEBPB, PKP3, RAB1B, COX16, NFKB1, CORO1B, MUC5B, TMEM40,
DCST2, SDF2, PPP1R27, EXD2, CTAGE6, GCHFR, SMPDL3B, SUMF2, TMEM62, GALNT17, ADGRG1, TINAGL1, STK35, SLC9A2, PDE4DIP, C2orf68, ASPSCR1, GALNT12, TMEM109, SERTAD3, MMP15, SP6, SLC35D4, APMAP, SOWAHD,
ZBTB7A, NDRG1, BDKRB2, GNB2, TLR5

Low expression (1577):
C4B, MRPS17, POLN, TMEM35B, TMEM101, GP1BA, PYCARD, SMYD3, TMEM150C, ZNF675, SOBP, NPR2, NR2F1, MICA, SNAI3, RAVER2, INTS8, PRPS2, FBXL13, RASSF3, RIMBP3B, RIMBP3C, C16orf86, PER3, SLC25A20,
TGFB1, ZNF714, NNT, RIMBP3, C4A, ZDHHC2, TMEM151B, ATP11C, ZNF91, FRMD5, ZDBF2, ZNF431, ZNF430, VIRMA, BICD1, NEMP2, SLC9A6, SLC12A6, CYP4V2, GLI1, RGS20, ACSL4, GPR35, GTF3C6, MTERF3,
USP6, RGS5, MYH3, EMC2, PLEKHM3, PJVK, PHF19, TADA2A, BAP1, SLF2, CDC27, ARL3, RAD51D, TBC1D22A, EXOG, ICA1L, ATXN7L3, ISY1, SMAD5, APOBEC3C, EID2B, GALNT2, SNF8, PPP2CA, HDAC10,
XTBD1, EIF3E, STXBP4, SUPT3H, RFC1, CFAP251, DPYSL2, RAD54B, SNX11, USP32, SMC3, ATF2, P3H1, SLC7A6OS, SMN2, DHX8, FGFBP3, AGO3, CIBAR1, DPY19L4, INKA2, UQCRB, RAD51C, APPBP2, IKBIP,
KPNB1, FADS2, BOD1L1, IMPA1, RBM4B, APOBEC3D, ZNF333, HDAC6, PSMD7, MAPRE2, DDX52, KAT7, RILPL2, CWC27, COPS7B, YJEFN3, ANKAR, OXCT1, LRRC46, ASTE1, CYP27B1, MTRFR, BLOC1S4, CRIPAK, DSE,
NXN, EFTUD2, JADE2, DCAF16, RAB8B, PTDSS1, BBS10, WDR82, ARL6IP6, POC5, COPS3, ELAC1, PABIR3, POLR3GL, IFI27L2, DNAH1, C17orf67, PIP4K2B, MED13, CWC25, ZBTB18, PHF7, ARL13B, R3HCC1L, NISCH,
MMP23B, EME1, CFDP1, CARF, SH2B3, FAM161A, ZNHIT3, SPDL1, DBF4B, PPP1R21, SATB2, SYNRG, SART3, PLEKHG2, PMF1-BGLAP, DHX38, TXNL4B, AGPAT1, GABARAPL2, BRIP1, TJAP1, BBIP1, BNIP3L, CIP2A, MGAT2,
SMN1, VEZF1, TNKS2, TLK2, NDUFAF6, TNPO3, KCNIP2, ABRAXAS1, SLC25A42, STARD9, ZNF519, ZBED11, ZNF674, XRCC4, CBARP, CIT, CFAP410, THYN1, FADS1, PDP1, ZNF830, ST3GAL5, DIS3L, ACO1, SLC35B1,
ANAPC4, HIF1AN, PPM1D, PRKAB1, PKD2, RFWD3, TAS2R14, RAD51B, ZNF699, ALMS1, ADD1, CCNG1, DCAF15, MCM3, SKP1, SRR, CACNB2, SMG8, ANP32E, PDPR, GOSR2, CBFB, HNRNPA3, ZCCHC10, RFC5,
RGS17, ANKRD11, ACD, ITGA7, EXOC2, FAM171A2, COIL, HAUS1, ST3GAL2, SCD5, C2orf69, BAG2, ZBTB49, HSDL1, ZFPM1, CLDND1, PRIM2, INTS2, MPHOSPH9, APOM, ZNF207, CENPK, NTAN1, METTL21A, SPOP,
CFAP418, ITGB1BP2, KNTC1, RBM8A, AKAP5, R3HDM1, MSH5-SAPCD1, MARCHF9, CBX1, LIMD2, CHD1, NXPE3, ELP2, BRD8, CEP170, ZNF23, ACSF3, IFNGR2, NSD2, GTF2H2, HROB, COQ5, C18orf54, ARTN, CFP,
CFAP210, CLEC18A, NID1, LYN, CHST10, ITGB3, TEX14, HCG27, ZNF708, HVCN1, TBXAS1, ICAM2, FAT4, SAXO2, FGF2, OLFML2B, PPP5D1P, ITIH4, IDUA, IGFBP6, NICOL1, NEXN, TLR1, ZNF254, BRCA2,
ITGA6, ARMC8, ZNF182, NOL4L, CEP120, CCHCR1, TMEM86B, PSMC3IP, MBP, LZIC, SUPT4H1, SFR1, DPF1, CDT1, TOPBP1, STX18, HEMK2, NOTCH4, SLC68A1, DMXL1, RARS2, TADA3, AP2B1, RBBP8, UTP6,
ZDHHC4, DZIP3, UBE2B, GINS2, NOC3L, SKA2, STX2, BCAT1, MRPS23, XRCC5, NMT1, PPM1K, MARCHF8, MOSMO, ACTR1A, NSMAF, LCOR, CTNNAL1, S100PBP, SDC2, TIPIN, SPAG7, CENPN, WDR19, POP5,
C5orf15, ZBTB12, CCDC88A, CWF19L1, CEP85L, CORO1C, ARHGAP19, SLC41A3, DPH3, SMYD4, RPS6KB1, DDX46, RIF1, RBM14-RBM4, SGTB, GALNS, WDR36, HSD17B4, NUDCD2, PRIM1, PAQR8, PPP2R3B, ATG12, SRP19, DYNLL2,
RPP30, TANGO6, CNNM2, CLASP1, BZW1, SMARCAL1, PRR11, MKRN2, SSH1, CCDC14, TPGS1, NDC80, LYSMD4, BCORL1, C1orf216, SLC16A1, ZNG1B, GTF2H2C, IL20RB, SAFB2, FGFRL1, KCNAB3, C12orf43, SRSF1, PTPRG,
ZFYVE27, LIX1L, SUGP2, PIM1, DCAKD, SDHAF4, LETM2, PPWD1, VPS35L, TERF2, HYCC1, ELP3, CMTM1, PHF3, GPATCH8, ISCU, ECHDC1, SUGP1, BRCA1, ZEB1, ASB1, B3GNT9, TMEM170A, MOB1B, GNB5,
ITGA10, CHST2, CFH, GOLGA8K, GOLGA8J, PYGO1, ZNF275, KCNK7, CAVIN2, MAPK12, GAD1, PRR29, BMP6, ZNF793, C19orf38, TBX15, UCN, SOX6, GSPT2, ACP5, TLR6, SRPX, GPR83, DPY19L1, PROZ,
ASPNAT, DPY19L2, BTAF1, APLF, TGFBR3L, TTC21B, SPRY3, MEIOC, CCDC7, WTIP, CCDC82, TMX4, MANEAL, ARHGAP23, USP11, UBE2Z, ACADS, BTN2A2, ZNF561-AS1, SKOR1, ZNF516, DNAJC8, SIMC1, ST20-MTHFS, PSMD9,
RNF4, AGO2, PRIMPOL, TRIM37, ATAD1, C16orf95, PDE4A, SERPINE2, POGLUT1, MIS12, CHUK, COLGALT2, RNASEH2A, PGPEP1, TRIAP1, KRABD5, DRC3, AMN1, AQP11, HIPK2, RBM12B, RNASEH2B, TRAF5, CPOX, CEP63,
AKIRIN2, RHBDL1, OPRL1, CDK5RAP3, PRPSAP2, NME7, RNF166, PHYH, ORC3, IQCB1, CSTF2, RBBP4, ZNF25, SAPCD1, TTBK2, FBXO48, RBPJ, CKLF-CMTM1, N4BP2L1, TMCC2, MAP1LC3B2, EZH1, PDZD8, SMIM20, LYSET,
TBCA, CTU2, CKLF, AARSD1, FANCB, SNIP1, NCAPG, YWHAE, DOK3, ENKD1, HSPA4, PLEKHO1, QDPR, HAT1, OGA, ADSL, RNFT1, CGRRF1, RNF34, SMAD4, MMS22L, FBXL12, EXTL2, HELLS, PSME3,
EMP3, AATF, PACRGL, SH3KBP1, HTT, ARID5A, RAB35, ATP8B3, CAPN3, KHDC4, RAD17, C12orf76, MED20, OTULIN, NOP14, ERLIN2, ZSCAN30, NUP42, SLC13A4, PBRM1, PIK3C3, RMP64, HEATR6, WDHD1, IL27RA,
ZSWIM6, MSH5, SNRNP40, UBXN7, CDCA4, KIF11, FAM13B, CCNK, SLC9A3, FRYL, KLHL23, ACYP1, SHKBP1, CHRAC1, UTP4, MSL3, AIP, FGFR1OP2, SAFB, TAF5, BLOC1S2, TMEM67, ZNF799, REC8, ATP11B,
UBE2K, SLC35B4, SRSF9, ZDHHC17, WDR18, H2AC17, PTRH2, GOLGA8H, MTARC2, CCNI2, AMN, CYP27A1, ZCCHC18, ZNF429, PDE2A, SSUH2, ZNF737, YWHAH-AS1, HOXB9, LBX2, ATP8B4, SLC30A3, GPR162, HHEX, ZNF280B,
NHLRC4, MYH15, PPM1E, KCND3, RAB38, ZNF724, APOBEC3B, MPP1, SLC38A9, IFFO1, AOX1, GPALPP1, SNX25, TCF12, TRAPPC1, CHCHD3, PHF10, PODNL1, MRPL27, PRH2, ANAPC13, CERS5, RAB11B, TAF15, USP37,
NFIX, WHR1, ORMDL1, CLK1, ZNF236, TMEM44, GTPBP2, CLTC, FAM193A, DCAF4L1, ZNF780B, THBS2, TACC3, CTBP1, STK11, KLHL15, MTHFSD, ZNF493, BECN1, FBXW8, RAPGEF6, TPGS2, EDRF1, TAS2R5, DENR,
SGO2, KIF27, EPG5, GDF11, CFAP53, MCM2, VAMP2, LTO1, SF3A3, NPIPB15, TMX1, FOXO4, TSNAXIP1, PSMB3, GOLGA7, EXOSC1, CDC5L, GTF2H3, SPIN2B, ATP2A1, BTD, ETV5, CCDC91, WAPL, RAB28,
EPC1, FAM81A, VTI1A, ARSK, FAS, ACTG1, GLYCTK, FHL1, TAF9, GIN1, STRIP2, MIR3654, COX11, ZNF782, OCIAD1, FKBP8, PRR4, TLCD3A, AP1M1, AP5B1, EFCAB12, LCORL, CNPY3, F2R, SREK1,
DIABLO, DHX40, POU5F1, CCDC43, TTLL3, CDKL3, CIAO2B, FANCA, TRERF1, ARHGAP31, AGER, SSC5D, DUOX1, GNB3, COPRS, MAPK1IP1L, GRK3, TTN, RSRC2, KIF3A, ATP2C1, LCAT, ZIK1, USP49, CHD6,
RGPD3, RNF2, HMMR, NIBAN1, KIF20B, GPX1, MRPL10, INPP5B, BBX, RASA4, RPA1, MPV17, CNBP, TMEM107, TMED6, INHBE, DNMT1, SNRNP48, NONO, ELP5, GRK4, SUZ12, MINPP1, ZNF280C, MED28,
COASY, CEP19, CAMLG, AMT, SCARF2, ATP6V1G2-DDX39B, NAE1, DEPDC1B, SLC60A1, ARMCX6, ZNF100, MICB, GAK, PCM1, EVI2A, RTN1, HOXA3, HKDC1, CTF1, HS3ST3A1, KCNH3, PPP1R3C, MSANTD1, GPR179, ASGR1,
CUBN, C9orf153, PDE3A, FLI1, IRAK3, TMT1B, NECAB1, RAB41, GAS2, MSX1, ZNF570, PDE1C, LZTS1, CLDN20, ZNF442, NEURL1, SPIB, ZNF726, NIPA1, ZNF655, ARMCX3, LIN28B, LY6G5B, JAZF1, SAXO6,
MXRA7, SARNP, HDHD2, ZNF136, LINC02693, HAUS8, RHOT1, AGPS, MCM5, EFR3A, RPA2, DDX19A, SLC23A3, SEC24A, RBM12B-AS1, BEGAIN, ATG10, SH3BGRL, PKNOX1, PELI2, SERF1A, ZFP90, NT5M, RSF1, CYB5B,
ZSWIM9, KIAA1586, LY6G5C, SHOC2, ASB16, PFN1, ADAM22, CA13, PBX3, MON1B, RRAGB, LYRM4, ACRV1, SLC43A1, BTRC, PDE7A, GLOD4, CDK4, FSIP1, MED16, ZDHHC11B, ZC3H18, CCDC62, ANAPC5, ZRANB3,
PGAM1, TUT4, CALCOCO2, TUBD1, C8orf44, MTREX, PROS1, GNPAT, TRDMT1, GINS4, COL7A1, CCDC191, TERF2IP, FAM117A, THOC1, IKZF4, AKT3, MASP2, PIN4, PCGF6, TOR1A, RNASEH1, PMFBP1, AP3S1, MED13L,
AURKB, PSMC6, FTL, ACKR4, ANKRD34A, CRACD, ICAM5, TMEM175, SMARCA2, PYCR2, ERCC8, PAK1, FER, NLGN3, VBP1, LYRM2, MAD2L2, CDK14, NIP7, RECQL, NSUN3, DYRK3, KIF2A, PTPRB, CPSF3,
RDH5, PPARA, AMH, NFE2L1, PIN1, CETN3, GGNBP2, CHMP1A, RBMX, SLC38A2, CCDC15, SRSF10, EP400P1, SF3B3, PIK3R1, CXXC1, MCM6, NT5C2, ZKSCAN8, RGPD8, PRP4K, HNRNPA0, LAMC1, CNTLN, TRIM23,
ZNF114, HOXA10, FCER1G, LSAMP, FLRT2, NR5A2, PTHLH, TEX15, SFRP1, NEGR1, CALCRL, CUX2, P2RX7, ZNF66, ANGPTL6, SERPINC1, PRCD, HOXB3, FGF5, LVRN, KCNE5, UCN2, SIRPB1, H2AC12, LRGUK,
ANGPT2, CPNE5, TLR4, HACD1, CDKL2, PROX1, TNNC2, BEND7, C5orf24, HINT1, SNAPC1, CCDC93, TEX22, DGKA, SRSF4, ZNF81, METTL16, SLC39A3, MAP3K7, CHD9, SPEG, TMED7-TICAM2, DUSP22, ERLIN1, HAS3,
SPDYE1, RSRC1, XRCC2, MCF2L2, MRFAP1L1, PDCD7, UQCR11, ZNF775, NEK11, ZNF177, RPS27L, CGGBP1, PPT2-EGFL8, COQ10A, CDCA7, KLHDC8B, SMNDC1, BLOC1S6, RGPD1, CSNK1G1, ATM, ANKRD26, PRPF40A, ZNF292, BAG6,
PNISR, STX8, ATPAF2, MFGE8, LUC7L3, CENPV, HAUS3, SMARCD1, TMLHE, TMEM221, PLPBP, DLGAP5, TUBA1A, SLC39A8, NCAPG2, MAP4K4, MED27, SF3B1, EIF1B, PSPH, TNXB, TMUB2, NME4, DOK1, SESN2,
TOR4A, SYNE3, FZD5, GRIPAP1, DNAH10, TYMSOS, MSH6, GDPD1, CCDC150, SMCHD1, LAMA4, HNRNPU, AP3M2, PGBD1, OARD1, GTF3C3, H1-10, SKIC3, SERF1B, STIM2, RPRD1A, EPB41L2, KRABD4, AGAP3, MFNG,
ENO2, HFE, TMEM220, SYCE2, TRIP12, SPRING1, TAF1C, ZDHHC18, ORAI2, PDF, MN1, MACF1, SFPQ, ELOVL5, ADARB1, C5, DIPK2A, PGAM4, TMPRSS5, POLQ, SEPSECS, EYA3, CHAF1A, SCG5, IST1,
EXOSC3, KCTD16, EPSTI1, WDR25, ZCCHC8, CWC22, RFLNB, PJA2, SLC15A2, SIRPA, RAP2C, VPS33A, RGS19, PARP4, CCNJ, AP1S2, PEX12, SSR1, CASP9, TRMT44, MICAL1, HOXA13, GCNT4, NPM2, TMEM163,
EVI2B, SYT2, TESC, INSYN2B, HOXA2, HOXA1, DNAAF11, ITGA11, IL3RA, CHSY3, TRIM50, ZNF788P, HGFAC, CASS4, CYP46A1, ECM2, POU3F2, PAPPA, FGF13, LOXL4, FLT1, GPAT2, MRC1, MPZ, ADH6,
LINC01619, TNFSF12, RRAD, H2AC16, SCCPDH, GJA3, STAR, KIT, C3orf80, GAS1, ARHGAP6, S1PR1, ARMC12, RNF182, HEY2, CACNA2D1, MEX3C, ZNF771, ULK4, HDGFL2, ZNF85, ZNF606, GUF1, RNF122, CEP76,
CMTM3, PMS1, THUMPD3, MAEA, RASGRF2, CEP135, RFX3, SMIM7, ZNF559, TMEM128, TCTN3, CNTNAP1, FBXL5, BUB3, EMC8, RNGTT, TRA2B, PRKRA, EP400, GLS, CENPT, FAM229B, PFAS, NF1, RAB11FIP2,
UBR4, IFIT1, NAB1, TTC4, CFAP57, DYNC1LI2, ENTPD7, PRPF8, FST, TTL, RUMY2, RGPD5, KLHL2, ZGLP1, FKBP7, TIAL1, PIGW, ASPHD2, HSBP1, COL11A2, SLX4, ZCCHC9, FSD1L, CD37, OSBPL8,
UBL5, ZNF790, NECTIN3, FZD7, PRDM4, TCF3, PSMD10, CCDC144A, SFXN3, DUOX2, RPGR, CD83, CTSK, KHDC1, GTF2E2, BSN, DDX19B, XAB2, DNAH10OS, IFI27, MKS1, TM7SF3, APC2, RHBDD1, MED21,
VIM, MEA1, SLC37A2, ZNF181, FEM1A, WDR6, BAZ2B, CNOT7, MAP1LC3B, FOXD4L1, DET1, PRDM2, NIN, KANSL1, APC, HLA-C, ESYT1, C3orf38, RGPD6, CAMK4, CENPS-CORT, ADGRA2, GOLT1B, REEP2, RABL3,
ARHGEF1, FAM135A, GIT2, KYAT1, SLC6A6, MBD3, GNAI2, ZBED8, SIVA1, TXNL1, PIP4K2A, TMEM33, ZCCHC4, ITGB3BP, SEC31B, NAPB, GJD3, TIGD1, AK4, IRAK2, SLC35A5, ARL17A, ONECUT2, ZNF700, C11orf71,
XRCC6, ZNF573, KIF26B, BRAF, DENND3, SPG7, THAP11, KIF14, SF3A1, PHB1, NME9, RRM2B, ZNF329, CENPH, PLAGL2, HERC5, CBLN3, NAIP, MGAT5, SLC26A4, MMS19, NBEA, PAFAH1B1, PBX2, USP28,
HSPBAP1, SHANK1, WNT10A, ESPNL, ABLIM2, ADGRL3, CYTH4, FLRT3, LHX2, HOXA7, HOXA6, TP63, NTN3, GDPD2, LINC01590, RGCC, IL1A, LYL1, TTC9B, CDH11, CREG2, ERICH6B, RTBDN, GSTT2B, HSD17B13,
ACE, MCF2, GLTPD2, CHRM5, KCNJ10, KCNJ15, CLEC2B, MEIG1, SMCO2, ITIH3, TAS2R19, HAS2, GFRA1, GFRA3, SLC5A2, SHC3, ARHGAP9, ZFP2, RCAN2, ALDOB, NUDC, RGS2, STAG1, F8, BAG4,
POLB, RANBP10, ELK1, POLR2K, CACHD1, COL6A3, TTLL9, NSL1, DIS3, MLLT11, NECAP2, NFATC3, PPP1R3F, ZNF641, NEK9, ZFYVE28, EDC4, CNST, INTS4, RABEPK, ETFB, TBX2, SP3, BUB1, LSM7,
AGBL3, SETD9, CMC2, CDK2, CHN1, SLBP, TMEM145, C16orf46, NELFA, DNAAF4, SCAPER, NFAT5, XPNPEP1, SPIN2A, PTBP1, SMG6, DUSP6, ST3GAL3, WDR7, PCNX4, ATP9B, ABR, STIMATE-MUSTN1, HNRNPH2, OXR1,
GABBR1, KMT5A, ARL17B, VPS4A, AFF4, LAT, SLC7A11, L3MBTL3, CALML4, RMDN2, KXD1, TBC1D5, PWP1, CRYZL1, SLC25A53, PCGF3, USP22, RUMY1, C12orf60, INAFM1, EML6, CDCA8, MMP25, ADD3, CEP162,
LRRC59, BORCS8-MEF2B, SLIT1, BLTP1, RIOK1, ZNF721, SIN3A, KLHL5, RIPK1, ROBO4, VHL, DIMT1, CCNE2, ISL2, CES2, WARS1, RUVBL1, PIKFYVE, ANKRA2, FNIP1, SETX, TEDC2, BCL7A, ARMC2, SRF,
MMP14, TNPO1, SPINDOC, KATNAL1, APOE, PCBD2, TMEM39A, FANCD2, TECPR2, OSBPL7, MCFD2, VCAN, FGF18, ITM2C, MATN1, PHF20L1, PRG4, UBXN4, PIBF1, MAP1A, STK17A, ARB2A, FANCL, HSD17B11, ASTN2,
ZFAND1, DCAF13, NPEPPS, LYSMD2, EFCAB13, SLF1, LRPAP1, AARS1, MTMR4, TMSB4X, CEP128, MVD, ADA, EID1, RRP12, ZBTB20, ZNF30, IGF2BP3, LMNB1, HOXA11, TEX29, PCSK9, ALDH3A1, RGS9, PDPN,
HLA-DQA1, IL1B, PYCARD-AS1, ZNF625, EFCAB6, GP6, CSF2RA, NXF3, LRMDA, APOA1, HIGD1B, HOXB6, HOXB7, HOXB4, LRRC66, NUDT11, SHISA2, SFTPB, ADAMTSL1, FBLN7, MIR9-1HG, GFAP, IGLON5, ZNF660, ALB,
CFHR1, P2RY1, FAM27D1, CES1, PRKCQ, CDK5R2, GLI2, ASIC4, CC2D2B, AK5, EFNB3, C3AR1, DENND2A, ZNF521, PRKCB, CMTM2, GYPC, SLC7A7, PGAP4, ZNF225, DRG2, DGUOK, U2SURP, CCNH, AHCTF1,
ZNF850, CCDC66
